Disease: catecholaminergic polymorphic ventricular tachycardia 1
Species: Homo sapiens
Database: GenCC gene-disease validity submissions
Identifier: MONDO:0011484

Genes (1):
- RYR2 (ryanodine receptor 2): strong (autosomal dominant, Genomics England PanelApp); strong (autosomal dominant, Labcorp Genetics (formerly Invitae)) PMID:21787999; supportive (autosomal dominant, Orphanet) PMID:20301466
